ZNF212 (zinc finger protein 212)
Homo sapiens, ChEA3 tissue library, cervix

Content: genes co-expressed with the factor in samples of this tissue

Co-expressed genes (300):
METTL13, ZNF777, TRIM26, ITPA, PEX14, TFG, RPIA, POLDIP3, UBTF, CHCHD6, NMT1, U2AF2, SART1, DOLPP1, SF3A1, VPS37C, SMARCB1, ATP5MF-PTCD1, HIRA, ZCCHC3, GET3, WBP11, TMEM109, PES1, RAB35,
CDIP1, FOXA1, SRP68, PPP5C, KHSRP, MRPS26, TAF4, MEN1, BYSL, PHF23, USF2, TEAD4, POMGNT2, AC145212.2, IMP4, HNRNPF, CFL1, MLF2, RING1, TIMM22, TRAPPC1, RANBP3, DNAJC11, HDGF, NHLH1,
DAXX, SMARCD1, YTHDF1, TESK1, KCNQ4, ACTR5, WASF1, GRINA, AP1S1, ATP6V0C, SPATC1L, ZNF282, PPP4C, UBE2M, EIF5A, ZSCAN21, INTS15, SF3B2, SSRP1, CLPTM1, SRRT, ARF5, PFN1, PTBP1, RBM42,
ECHS1, CCDC137, DNAAF5, VCF1, SMYD5, CLTB, PRMT1, PCGF2, B4GALT3, RP11-321N4.5, SGTA, CARM1, ZBTB9, ZNF296, FKBPL, RAB11B, HSPBP1, THAP4, PFDN6, ADISSP, C6orf136, OTX1, RPUSD2, MOB2, PEMT,
PELP1, IDH3B, TAB1, RTL8A, EIF3B, SIX2, FBL, KLF16, CCDC102A, CDC20, DDX54, AC004967.7, KCTD5, SMG7, PRDM10, CLTA, TBC1D22B, NR1H2, SUPT5H, PROSER1, TMCC2, CDC34, LSM2, ZIC2, NOC4L,
FAM222B, TUBB, PPME1, SNRPB, BRME1, IMPDH1, ARHGDIA, DOHH, AC112497.1, TRIP10, RNF44, PSMD3, CCDC124, DDX23, MIF, PRPF19, GMEB2, THAP11, RPL8, ACVR1B, LY6E, PA2G4, FSCN1, HNRNPL, SSNA1,
INO80E, TLCD3A, EID2, XKR8, ZNF628, MTA2, RRS1, CCNO, GSK3A, RRP9, RNF220, CATSPER3, NICOL1, UBL4A, PLK1, PRICKLE3, DRD4, URGCP, UBTD1, AVEN, ACOT2, TMEM147, WBP1LP2, ELK1, RNF187,
SCAF1, BRMS1, EMC6, CTRL, PDIA4, RAB5C, TMED9, MCAT, TFPT, NUCLEOLIN, CSTF2, NUDT17, PPP2R5D, SRM, BORCS6, ARF1, BLOC1S4, MANBAL, RPS11, UBQLN4, ZNF784, JOSD2, AP2M1, LMNB2, TUFM,
MINK1, HECTD3, CHERP, STBD1, SAC3D1, TSR2, CDCA8, RTN4R, PIERCE1, UBAP2L, KCTD2, CAPNS1, SURF2, BCL9, DLL3, SDF2L1, CHRNE, POLR2E, BICRA, TMED1, ASS1P12, KRI1, SF3B4, MRPL12, SOX18,
NACC1, SPR, CCDC107, ULBP3, HNRNPUL1, NUP62, SETD1A, MRPL54, ABHD12, TUBB6, CHTF8, DDX41, PREB, ISL2, ERI3, PRSS16, MRGBP, RP11-20O24.4, SPINDOC, TRIM28, PRPS1, ZDHHC3, ZNF77, ERAL1, NELFB,
HOXC13, ALG3, SOX12, AGAP3, CPTP, HEY2, NFKBIL1, PIMREG, SLC61A1, RP11-15K19.2, CTU1, INO80B, CPSF7, IQSEC2, MBD6, TAGLN2, NOB1, PPP1R8, CBX8, CNOT3, CLASRP, TMUB1, CANT1, TMEM9, PHB1,
YIPF2, FIZ1, UBE2O, MRPL4, TOMM34, RTN4RL2, B4GALT2, RP11-343C2.11, PCBD1, CDKN2A, TLX3, C1QTNF12, RP11-80H5.5, CFAP184, ARL8A, ZNF428, PRCC, SAP130, CDK16, FGD1, RHOV, AIP, MBD1, BCAT2, KCNH4
